Relations of Homo sapiens PIK3IP1 in MSigDB transcription factor motif sets, through Pathway Commons

PIK3IP1 has its expression controlled by EGR4; FOXF2; FOXO1; FOXO4; HIF1A; KAT2B; MIF; MYC; TCF3.